# NDUFAF7

Organism: Homo sapiens
Source: miEAA, miRTarBase mature

microRNAs (17):
hsa-let-7a-3p, hsa-let-7a-5p, hsa-let-7b-3p, hsa-let-7b-5p, hsa-let-7f-1-3p, hsa-miR-190a-3p, hsa-miR-300, hsa-miR-323b-5p, hsa-miR-3529-3p, hsa-miR-381-3p, hsa-miR-410-5p, hsa-miR-4666a-3p, hsa-miR-4781-3p, hsa-miR-4802-3p, hsa-miR-494-5p, hsa-miR-496, hsa-miR-98-3p
